# combined cellular and humoral immune defects with granulomas

Organism: Xenopus laevis
Source: Alliance of Genome Resources disease annotations
Evidence codes: IEA electronic annotation

A combined immunodeficiency characterized by combined cellular and humoral deficiencies and multiple granulomas that has material basis in homozyous or compound heterozygous mutation in the RAG1 gene or the RAG2 gene on chromosome 11p12.

Associated genes (3):
- rag1.L (recombination activating gene 1 L homeolog): implicated via orthology, IEA based on RAG1 (Hsa)
- rag1.S (recombination activating gene 1 S homeolog): implicated via orthology, IEA based on RAG1 (Hsa)
- rag2.S (recombination activating gene 2 S homeolog): implicated via orthology, IEA based on RAG2 (Hsa)

Identifier: DOID:0112253
Synonyms: CCHIDG; CID due to RAG 1/2 deficiency; combined immunodeficiency due to RAG 1/2 deficiency; combined immunodeficiency with granulomatosis; COMBINED IMMUNODEFICIENCY WITH SKIN GRANULOMAS
Parent terms: is a autosomal recessive disease; is a combined immunodeficiency; is a chronic granulomatous disease
